Gene set: PE(20:3(8Z,11Z,14Z)/18:3(9Z,12Z,15Z))
Species: Homo sapiens
Database: Harmonizome dataset HMDB Metabolites of Enzymes
Link: http://www.hmdb.ca/metabolites/HMDB09359
Set type: metabolite
Association: protein-metabolite associations by manual literature curation
Measurement: association by literature curation

Genes (42):
- ATP10A (ATPase phospholipid transporting 10A (putative))
- NAPEPLD (N-acyl phosphatidylethanolamine phospholipase D)
- PLSCR5 (phospholipid scramblase family member 5)
- ATP8B4 (ATPase phospholipid transporting 8B4 (putative))
- PLA2G2D (phospholipase A2 group IID)
- PLD2 (phospholipase D2)
- ATP8B1 (ATPase phospholipid transporting 8B1)
- PEMT (phosphatidylethanolamine N-methyltransferase)
- PLSCR4 (phospholipid scramblase 4)
- PLA2G2F (phospholipase A2 group IIF)
- ATP10B (ATPase phospholipid transporting 10B (putative))
- PLD1 (phospholipase D1)
- PISD (phosphatidylserine decarboxylase)
- ATP8B2 (ATPase phospholipid transporting 8B2)
- CEPT1 (choline/ethanolamine phosphotransferase 1)
- PEBP4 (phosphatidylethanolamine binding protein 4)
- SELENOI (selenoprotein I)
- PLD4 (phospholipase D family member 4)
- ABHD4 (abhydrolase domain containing 4, N-acyl phospholipase B)
- PLA2G3 (phospholipase A2 group III)
- ATP9A (ATPase phospholipid transporting 9A)
- ATP8A2 (ATPase phospholipid transporting 8A2)
- PLSCR3 (phospholipid scramblase 3)
- PLA2G4A (phospholipase A2 group IVA)
- PLA2G5 (phospholipase A2 group V)
- PLA2G1B (phospholipase A2 group IB)
- PLA2G6 (phospholipase A2 group VI)
- PLA2G10 (phospholipase A2 group X)
- ATP11A (ATPase phospholipid transporting 11A)
- PLD3 (phospholipase D family member 3)
- PLSCR1 (phospholipid scramblase 1)
- PLA2G4B (phospholipase A2 group IVB)
- PLTP (phospholipid transfer protein)
- ATP10D (ATPase phospholipid transporting 10D (putative))
- PLA2G2E (phospholipase A2 group IIE)
- ATP8A1 (ATPase phospholipid transporting 8A1)
- ATP11B (ATPase phospholipid transporting 11B (putative))
- ATP11C (ATPase phospholipid transporting 11C (ATP11C blood group))
- PLSCR2 (phospholipid scramblase 2)
- PLA2G12B (phospholipase A2 group XIIB)
- PEBP1 (phosphatidylethanolamine binding protein 1)
- ATP8B3 (ATPase phospholipid transporting 8B3)
